# sperm

Organism: Caenorhabditis elegans
Source: WormBase anatomy annotations

Male haploid germ cell.

Genes expressed here (80):
- msp-3 (Major sperm protein 3): WBPaper00026617; WBPaper00049640 | enriched, WBPaper00061651; WBPaper00065841
- dmd-9 (DM domain-containing protein): WBPaper00064718
- msp-152 (Major sperm protein 152): WBPaper00026617 | enriched, WBPaper00061651; WBPaper00065841
- msp-78 (Major sperm protein 78): WBPaper00026617 | enriched, WBPaper00061651; WBPaper00065841
- spe-9 (Sperm transmembrane protein 9): WBPaper00024329; WBPaper00051449
- egrh-1 (Early growth response factor homolog 1): WBPaper00037082
- smz-1 (PDZ domain-containing protein): WBPaper00028451 | enriched, WBPaper00061651; WBPaper00065841
- sas-1 (C2 domain-containing protein): WBPaper00046032
- gfi-3 (Protein gfi-3): WBPaper00037671
- msp-49 (Major sperm protein 49): WBPaper00026617 | enriched, WBPaper00061651; WBPaper00065841
- hmg-6 (HMG box domain-containing protein): WBPaper00041419
- hsp-12.6 (SHSP domain-containing protein): WBPaper00004387
- spe-49 (Dendritic cell-specific transmembrane protein-like domain-containing protein): WBPaper00054272
- spe-42 (Dendritic cell-specific transmembrane protein-like domain-containing protein): WBPaper00026766
- spe-46 (uncharacterized protein): WBPaper00042126 | enriched, WBPaper00065841
- msp-142 (Major sperm protein 19/31/40/45/50/51/53/59/61/65/81/113/142): WBPaper00026617 | enriched, WBPaper00061651; WBPaper00065841
- gsp-4 (Serine/threonine-protein phosphatase PP1-delta): WBPaper00028451; WBPaper00040337; WBPaper00050213 | enriched, WBPaper00061651; WBPaper00065841
- ets-4 (Transcription factor ets-4): WBPaper00049723
- msp-45 (Major sperm protein 19/31/40/45/50/51/53/59/61/65/81/113/142): WBPaper00026617 | enriched, WBPaper00061651; WBPaper00065841
- tsp-14 (Tetraspanin-14): WBPaper00059222; WBPaper00062426
- nsph-2 (Nematode Specific Peptide family): WBPaper00061681
- frk-1 (Fer-related kinase 1): WBPaper00026609
- hsp-16.2 (Heat shock protein hsp-16.2;SHSP domain-containing protein): WBPaper00004387
- crt-1 (Calreticulin): WBPaper00004858
- sas-4 (Spindle assembly abnormal protein 4): WBPaper00005739
- msp-51 (Major sperm protein 19/31/40/45/50/51/53/59/61/65/81/113/142): WBPaper00026617 | enriched, WBPaper00061651; WBPaper00065841
- spe-41 (Transient receptor ion channel domain-containing protein): WBPaper00006041; WBPaper00040899; WBPaper00049488
- pezo-1 (Piezo-type mechanosensitive ion channel component 1): WBPaper00059759
- mog-7 (GCF C-terminal domain-containing protein): WBPaper00062146
- spe-6 (Serine/threonine-protein kinase spe-6): WBPaper00005276
- spe-44 (Transcription regulator spe-44): WBPaper00041071
- gsk-3 (Glycogen synthase kinase-3): WBPaper00053617
- msp-81 (Major Sperm Protein): WBPaper00026617 | enriched, WBPaper00061651; WBPaper00065841
- puf-8 (PUM-HD domain-containing protein): WBPaper00005710
- gsp-3 (Serine/threonine-protein phosphatase PP1-gamma): WBPaper00028451; WBPaper00040337; WBPaper00050213 | enriched, WBPaper00061651; WBPaper00065841
- smz-2 (PDZ domain-containing protein): WBPaper00028451 | enriched, WBPaper00061651; WBPaper00065841
- spe-36 (EGF-like calcium-binding domain-containing protein): WBPaper00065756
- air-2 (Aurora/IPL1-related protein kinase 2): WBPaper00003320
- F53G12.8 (uncharacterized protein): WBPaper00045487
- unc-59 (Septin): WBPaper00058988
- rmd-3 (Regulator of microtubule dynamics protein 1): WBPaper00068335 | enriched, WBPaper00061651; WBPaper00065841
- his-70 (Histone H3.3-like type 1): WBPaper00054191 | enriched, WBPaper00061651
- msp-40 (Major sperm protein 19/31/40/45/50/51/53/59/61/65/81/113/142): WBPaper00026617 | enriched, WBPaper00061651; WBPaper00065841
- spe-5 (V-type proton ATPase subunit B 2): WBPaper00040819
- set-6 (Histone-lysine N-methyltransferase set-6): WBPaper00049723
- spch-2 (SPerm CHromatin enriched): WBPaper00028451 | enriched, WBPaper00061651; WBPaper00065841
- unc-71 (Disintegrin and metalloproteinase domain-containing protein unc-71): WBPaper00002626
- spch-3 (SPerm CHromatin enriched): WBPaper00028451 | enriched, WBPaper00061651; WBPaper00065841
- msp-76 (Major sperm protein 10/36/56/76): WBPaper00026617 | enriched, WBPaper00061651; WBPaper00065841
- msp-59 (Major sperm protein 19/31/40/45/50/51/53/59/61/65/81/113/142): WBPaper00026617 | enriched, WBPaper00061651; WBPaper00065841
- msp-33 (Major sperm protein 33): WBPaper00026617 | enriched, WBPaper00061651; WBPaper00065841
- msp-56 (Major sperm protein 10/36/56/76): WBPaper00026617 | enriched, WBPaper00061651; WBPaper00065841
- egl-5 (Homeobox protein egl-5): WBPaper00003426
- msp-50 (Major sperm protein 19/31/40/45/50/51/53/59/61/65/81/113/142): WBPaper00026617 | enriched, WBPaper00061651; WBPaper00065841
- cdc-25.1 (M-phase inducer phosphatase cdc-25.1): WBPaper00003402
- hrde-2 (Protein hrde-2): WBPaper00059606
- gskl-2 (Protein kinase domain-containing protein): WBPaper00064117
- gskl-1 (Protein kinase domain-containing protein;Putative serine/threonine-protein kinase gskl-1): WBPaper00064117
- spch-1 (SPerm CHromatin enriched): WBPaper00028451 | enriched, WBPaper00061651; WBPaper00065841
- htas-1 (Histone H2A): WBPaper00028451; WBPaper00059171
- mcm-4 (DNA replication licensing factor mcm-4): WBPaper00037904
- msp-36 (Major sperm protein 10/36/56/76): WBPaper00026617 | enriched, WBPaper00061651; WBPaper00065841
- shn-1 (Protein shank): WBPaper00006456
- spe-38 (uncharacterized protein): WBPaper00025228
- cylc-2 (Lipoprotein): WBPaper00060373 | enriched, WBPaper00061651; WBPaper00065841
- his-58 (putative histone H2B 4): WBPaper00059171
- gnrr-1 (G-protein coupled receptors family 1 profile domain-containing protein): WBPaper00028848
- csr-1 (Piwi domain-containing protein): WBPaper00044616
- msp-38 (Major sperm protein 38): WBPaper00026617 | enriched, WBPaper00061651; WBPaper00065841
- set-2 (Histone-lysine N-methyltransferase set-2): WBPaper00049723
- msp-31 (Major sperm protein 19/31/40/45/50/51/53/59/61/65/81/113/142): WBPaper00026617 | enriched, WBPaper00061651; WBPaper00065841
- msp-64 (Major sperm protein 19/31/40/45/50/51/53/59/61/65/81/113/142): WBPaper00026617 | enriched, WBPaper00061651; WBPaper00065841
- cyk-4 (Rac GTPase-activating protein 1): WBPaper00028395
- spe-8 (Spermatocyte protein spe-8): WBPaper00045487
- kvs-1 (BTB domain-containing protein): WBPaper00005801
- klp-17 (Kinesin motor domain-containing protein): WBPaper00053617
- snf-10 (Transporter): WBPaper00045386
- such-1 (Suppressor of spindle checkpoint defect 1): WBPaper00037671
- rmd-6 (Regulator of microtubule dynamics protein 1): WBPaper00068335 | enriched, WBPaper00061651
- spe-27 (Spermatocyte protein spe-27): WBPaper00002446

Genes expressed here: WBPaper00026617 | enriched, WBPaper00061651 (9):
- msp-10 (Major sperm protein 10/36/56/76)
- msp-113 (Major sperm protein 19/31/40/45/50/51/53/59/61/65/81/113/142)
- msp-19 (Major sperm protein 19/31/40/45/50/51/53/59/61/65/81/113/142)
- msp-53 (Major sperm protein 19/31/40/45/50/51/53/59/61/65/81/113/142)
- msp-55 (Major sperm protein 55/57)
- msp-57 (Major sperm protein 55/57)
- msp-65 (Major sperm protein 19/31/40/45/50/51/53/59/61/65/81/113/142)
- msp-77 (Major sperm protein 77/79)
- msp-79 (Major sperm protein 77/79)

Genes expressed here: WBPaper00026617 (20):
- msp-71 (pseudo)
- msp-74 (MSP domain-containing protein)
- msp-61
- msp-48
- msp-42 (pseudo)
- msp-37 (pseudo)
- msp-41
- msp-29
- msp-70
- msp-52 (pseudo)
- msp-32 (Major sperm protein 32)
- msp-63 (Major sperm protein 63)
- msp-47
- msp-72
- msp-54
- msp-58 (MSP domain-containing protein)
- msp-62
- msp-60
- msp-46
- msp-24

Genes expressed here: WBPaper00045691 (5):
inx-22, inx-8, inx-21, inx-14, inx-9

Genes expressed here: enriched, WBPaper00061651; WBPaper00065841 (109):
ant-1.3 ant-1.4 B0025.5 B0205.10 B0252.5 B0261.6 B0280.17 C02F5.5 C04F12.7 C05B5.2 C05C12.5 C06A8.6 C06G4.4 C10G11.8 C15C6.2 C17F3.1 C17H12.3 C24A11.1 C27D6.3 C27D8.1 C32E8.4 C33F10.1 C33F10.11 C34D4.3 C35E7.9
C45G9.9 C48E7.7 C50E10.1 cyb-1 cyc-2.2 cylc-1 cyn-2 E03H12.5 F08B4.8 F08H9.2 F10C1.23 F10C1.3 F17C8.7 F17E9.5 F26B1.8 F27C1.1 F32B5.1 F32B6.4 F34D10.8 F36A2.12 F36H12.4 F41H10.1 F58A6.9 F58D5.7 gipc-1
gipc-2 gln-2 K01D12.7 K04H4.5 K05F1.9 msd-4 msrp-1 msrp-2 nspa-8 nspd-1 nspd-10 nspd-2 nspd-3 nspd-4 nspd-5 nspd-7 nsph-3.1 nsph-3.2 nsph-4.1 nsph-4.2 R07E5.15 R09E10.6 R105.1 R10E9.2 sams-5
spe-18 spsp-1 ssp-10 ssp-11 ssp-16 ssp-35 ssp-9 ssq-1 ssq-2 ssq-3 ssq-4 sss-1 T08B2.12 T13F2.9 T16A9.5 T22B3.3 T23B3.5 T23F11.2 T23G11.1 T27E7.1 ttbk-8.1 ttbk-8.2 ubxn-5 W03D8.9 Y106G6H.13
Y1A5A.1 Y38C1AA.7 Y43F8C.9 Y57G11A.2 Y67A6A.1 Y69E1A.1 ZK354.2 ZK938.1 ZK945.7

Genes expressed here: enriched, WBPaper00061651 (66):
acdh-8, B0218.7, B0393.4, C01G10.14, C09D4.3, C16C8.18, C24D10.2, C34F11.2, C43E11.5, C50F2.5, C55A6.4, D1086.17, F11G11.4, F21H7.5, F23A7.8, F26F4.2, F28A10.12, F32H2.7, F36A2.10, F36A4.4, F37A4.5, F46A9.1, F53B6.4, F58G1.3, hil-4,
ife-1, iff-1, K01D12.15, K06A5.2, K07H8.9, K08C9.2, K09E4.1, melo-3, mpst-4, msd-1, msd-2, msrp-5, msrp-6, nspd-6, rbm-3.1, rbm-3.2, rpl-11.1, sip-1, ssp-31, sst-20, T05F1.8, T14G10.8, W02B12.12, W09C3.7, W09D6.4,
W10C8.5, Y106G6A.4, Y106G6G.4, Y38F1A.1, Y43F8C.5, Y45F10B.3, Y47D3A.13, Y50E8A.12, Y53F4B.11, Y59E9AR.7, Y71G12B.27, Y75B8A.23, ZC434.8, ZK1307.4, ZK512.8, ZK546.3

Genes expressed here: enriched, WBPaper00065841 (63):
F52H3.6, C36H8.1, mstr-2, Y38E10A.17, C15H11.1, ZK1098.6, D1081.5, K07A3.3, nspd-9, C33F10.12, Y71G12B.3, B0379.7, F20H11.4, R09E10.2, W02D7.4, nspa-4, C38C3.3, Y37D8A.5, C17H12.12, tag-164, K08F4.5, clc-10, R02D5.7, C45G9.4, T10E9.4,
ZK686.5, ZK1010.5, nspa-5, F58E6.5, C27D8.2, F58H1.6, Y106G6D.3, C25A8.2, T27C10.8, T03F6.6, C17F3.3, ZC477.7, T05A7.6, K07A1.4, ZK354.3, Y47D3A.31, ZK688.10, spe-11, Y39B6A.30, F08H9.15, alg-3, F32B4.2, F36H12.3, C28D4.5, C14C10.1,
spe-58, M02G9.4, T08H10.3, R10E4.7, snf-9, C30G7.3, C53D6.10, F40F9.3, alg-4, T02E1.6, F49C12.15, C04G2.3, C08F8.6

Identifier: WBbt:0006798
Parent terms: is a germ cell
